RELL2
Homo sapiens, Enrichr library BioPlex 2017

Set type: proteins that physically interact with the named protein or belong to its complex
Resource: http://bioplex.hms.harvard.edu/

Genes (18):
- AGBL5 (AGBL carboxypeptidase 5)
- C6orf120 (chromosome 6 open reading frame 120)
- DNAH14 (dynein axonemal heavy chain 14)
- GPRIN1 (G protein regulated inducer of neurite outgrowth 1)
- HADHA (hydroxyacyl-CoA dehydrogenase trifunctional multienzyme complex subunit alpha)
- HADHB (hydroxyacyl-CoA dehydrogenase trifunctional multienzyme complex subunit beta)
- HSPA14 (heat shock protein family A (Hsp70) member 14)
- KIF2C (kinesin family member 2C)
- LRR1 (leucine rich repeat protein 1)
- MCM10 (minichromosome maintenance 10 replication initiation factor)
- MGST2 (microsomal glutathione S-transferase 2)
- OXSR1 (oxidative stress responsive kinase 1)
- RELT (RELT TNF receptor)
- RHEB (Ras homolog, mTORC1 binding)
- SLC9A6 (solute carrier family 9 member A6)
- STK39 (serine/threonine kinase 39)
- TRIM9 (tripartite motif containing 9)
- ZNF32 (zinc finger protein 32)
